Transcription factor: ZNF436 (zinc finger protein 436)
Species: Homo sapiens
Database: ChEA3 tissue library, colon
Content: genes co-expressed with the factor in samples of this tissue

Co-expressed genes (300):
RP11-231P20.6, TTLL11, RIMKLBP1, NANOS3, PCDHA6, RP11-108F13.2, NRTN, SLC25A27, CYP2A7, FMO9P, FBXO47, DDO, RP11-101E3.5, TMEM267, FRG1FP, KB-226F1.4, RP11-488C13.1, EN1, HOXD12, CLUL1, MAP9, RP11-542C16.2, H2BC19P, FAM178B, SUGT1P2,
CFAP184, ANKRD34A, CTD-3035D6.1, TPO, RP11-51L5.5, EIF1P3, CTD-2207O23.12, FBXL9P, KLHL11, PLA2G5, TMPRSS11BNL, HSPA13, RBBP9, CH17-385C13.2, H2BP2, AC079987.2, EIF5AP2, REEP1, CFAP91, RBMX2, NEK4, ZNF628, DLX3, AOC4P, KLHDC2,
SKIC3, SPATA7, DYNC1I1, RCCD1, TAPT1, JKAMP, RAMAC, C1QTNF7, CSTL1, PELI2, ROM1, KCNQ4, NAP1L1P1, EFCAB7, RP11-213G2.3, VEZT, RP11-129G17.2, B9D1, SLFN12, FGD1, CCNY, SCARF2, FITM2, RP11-178C3.7, NAP1L5,
RP11-339B9.1, ERCC6L2, RP11-958N24.1, RP11-362B23.1, PHLPP1, EEF1A1P6, CEP19, NFXL1, RP11-680E19.1, PRELID3A, ZNF792, DBP, INSYN1, AC006466.5, ROR2, RP11-229P13.2, KLHL25, MTCYBP32, RP11-89K11.1, ENPP7P12, ATP5MGP6, SMAD4, RAB3IP, RP11-49K24.5, TPPP,
VN1R84P, ZNF25, MRPL22P1, TREM2, NOTO, CDON, SYNC, RP3-389A20.5, PIK3CA, AC098614.2, RP11-708J19.3, AC093166.2, MTND5P20, RP11-432B6.1, HSPE1P25, PELO, AC007679.4, MLNR, SMYD1, ENPP4, SPATA45, DCAF17, RP11-767C4.1, MKLN1, ITGB1BP2,
CAMK1, AMZ2P1, RP11-456J20.1, ZFYVE9, RP11-22B10.3, ESYT2, DDHD2, PRKACG, NEFH, SANBR, RARB, RP11-43P8.2, CTD-2384B9.1, MARK1, RP11-1236K1.8, RP11-829H16.5, B4GAT1, BANF1P4, FAM20B, CTD-2349B8.1, STIMATE, POPDC1, RP11-815J4.6, ARMC8, RP11-666O2.5,
SEMA3E, ADO, CHUK, GOLGA1, RP11-236P24.1, CTD-2027G2.1, CTB-152G17.4, USP9YP18, CCNL1, RP11-647O20.1, EGFEM1P, CEP20, RYR2, RPSAP36, DIABLO, KLHL9, POMZP3, LONRF1, SLC22A3, ZNF304, FAT4, ZFX, ZBTB8OSP1, RP3-405J10.2, CTD-2319I12.9,
RNGTT, PDIA3P1, CEP350, RPL32P35, SAMTOR, LHX6, MTND4P30, CENPBD2P, FAH, RP11-42L13.2, SARS1, ZBTB41, CIART, ZBTB44, CATIP, CTA-246H3.11, AC018442.1, ZNF197, HMGB1P8, TMCO2, AHNAK2, CTD-2275D10.2, DNM1L, KLHL20, RTEL1P1,
KDM6A, TM7SF3, SPIN4, RP5-1193P9.4, SLC30A2, MRO, RP11-536C10.22, CYP2C59P, RP11-301M17.1, IQSEC3P1, RP11-164O23.5, HSD17B13, NDUFA5P9, FEM1B, AC132479.4, HECTD1, TMEM245, CTD-2579N5.4, JPH2, ZNF461, RP11-726G23.8, AC011233.2, MRPS5P4, CTD-2533K21.1, FAM90A21P,
CTD-2230M5.1, HNRNPDLP3, USP9YP2, CTB-31C7.3, RP5-1193P9.2, AC127391.3, CTA-415G2.2, HIGD1AP15, RP11-841C19.4, RP11-163I18.2, TAAR7P, RP11-241N4.2, TRAPPC2P7, AP000457.2, AC137527.2, RP11-356K22.1, USP9YP30, CYP2C60P, TRMT112P5, RP11-552J9.13, AC006335.10, AC092628.3, RP11-407A16.8, CRB3P1, RP6-166C19.22,
RP3-377O6.2, CTA-21C21.1, GU182360.3, KRT19P6, KRTAP20-4, RP1-37N7.7, RP11-275O4.4, RP11-397K18.1, RP11-510D21.2, RP11-528M18.3, RP5-824H1.1, RPS29P13, RP11-5K16.3, CTC-258N23.3, GU182354.5, H2ACP1, RP13-146A14.1, RP4-655L22.5, TOMM22P4, TSPY14P, AGPAT5P1, RP11-569H17.1, AC007274.2, LINC03052, RBMY3AP,
RP11-473E1.1, AB019438.66, AC004866.1, AC005042.1, AC005176.1, AC005176.3, AC006133.3, AC006499.9, AC007274.5, AC007322.5, AC008622.1, AC008641.1, AC009121.1, AC010154.2, AC010518.3, AC011380.1, AC012363.1, AC015818.6, AC016734.1, AC018902.1, AC022210.1, AC023274.4, AC026449.1, AC055866.1, AC063956.1
